Phenotype: Fasciculations
Species: Homo sapiens
Database: Human Phenotype Ontology gene annotations
Description: Fasciculations are observed as small, local, involuntary muscle contractions (twitching) visible under the skin. Fasciculations result from increased irritability of an axon (which in turn is often a manifestation of disease of a motor neuron). This leads to sporadic discharges of all the muscle fibers controlled by the axon in isolation from other motor units.
Identifier: HP:0002380
Synonyms: Fasciculation; Muscle fasciculation; Muscle twitch
Parent terms: is a Involuntary movements
Child terms with annotated genes: Tongue fasciculations (73); Facial-lingual fasciculations (4); Limb fasciculations (8)

Genes with this phenotype in their diseases (91):
- ANG (angiogenin): Amyotrophic lateral sclerosis (ORPHA:803, frequent)
- ANO10 (anoctamin 10): Adult-onset autosomal recessive cerebellar ataxia (ORPHA:284289, frequent); autosomal recessive spinocerebellar ataxia 10 (OMIM:613728, 2/8)
- ANXA11 (annexin A11): inclusion body myopathy and brain white matter abnormalities (OMIM:619733, 3/11); Amyotrophic lateral sclerosis (ORPHA:803, frequent)
- AR (androgen receptor): Kennedy disease (OMIM:313200)
- ATAD1 (ATPase family AAA domain containing 1): Hereditary hyperekplexia (ORPHA:3197, very frequent)
- ATXN1 (ataxin 1): Spinocerebellar ataxia type 1 (ORPHA:98755, occasional); spinocerebellar ataxia type 1 (OMIM:164400, 1/5)
- ATXN2 (ataxin 2): spinocerebellar ataxia type 2 (OMIM:183090); Spinocerebellar ataxia type 2 (ORPHA:98756, frequent); Amyotrophic lateral sclerosis (ORPHA:803, frequent)
- ATXN3 (ataxin 3): Machado-Joseph disease (OMIM:109150, 12/57)
- BICD2 (BICD cargo adaptor 2): autosomal dominant childhood-onset proximal spinal muscular atrophy with contractures (OMIM:615290, 2/12)
- CCNF (cyclin F): Amyotrophic lateral sclerosis (ORPHA:803, frequent); frontotemporal dementia and/or amyotrophic lateral sclerosis 5 (OMIM:619141)
- CEP126 (centrosomal protein 126): Monomelic amyotrophy (ORPHA:65684, occasional)
- CFAP410 (cilia and flagella associated protein 410): Amyotrophic lateral sclerosis (ORPHA:803, frequent)
- CHCHD10 (coiled-coil-helix-coiled-coil-helix domain containing 10): Frontotemporal dementia with motor neuron disease (ORPHA:275872, occasional); lower motor neuron syndrome with late-adult onset (OMIM:615048); Amyotrophic lateral sclerosis (ORPHA:803, frequent); 1 more
- CHMP2B (charged multivesicular body protein 2B): Amyotrophic lateral sclerosis (ORPHA:803, frequent); Behavioral variant of frontotemporal dementia (ORPHA:275864, occasional)
- COL25A1 (collagen type XXV alpha 1 chain): Neurogenic arthrogryposis multiplex congenita (ORPHA:1143, occasional)
- COQ6 (coenzyme Q6, monooxygenase): Full schwannomatosis (ORPHA:93921, very rare)
- COQ7 (coenzyme Q7, hydroxylase): autosomal recessive distal hereditary motor neuronopathy 9 (OMIM:620402, 1/2)
- CPLANE1 (ciliogenesis and planar polarity effector complex subunit 1): Monomelic amyotrophy (ORPHA:65684, occasional)
- DAO (D-amino acid oxidase): Amyotrophic lateral sclerosis (ORPHA:803, frequent)
- DARS2 (aspartyl-tRNA synthetase 2, mitochondrial): Charcot-Marie-tooth disease axonal type 2LL (OMIM:621485, 1/1)
- DCTN1 (dynactin subunit 1): Amyotrophic lateral sclerosis (ORPHA:803, frequent); amyotrophic lateral sclerosis type 1 (OMIM:105400)
- DMD (dystrophin): Symptomatic form of muscular dystrophy of Duchenne and Becker in female carriers (ORPHA:206546)
- EEF2 (eukaryotic translation elongation factor 2): Spinocerebellar ataxia type 26 (ORPHA:101112)
- ELOVL4 (ELOVL fatty acid elongase 4): spinocerebellar ataxia type 34 (OMIM:133190, occasional)
- ERBB4 (erb-b2 receptor tyrosine kinase 4): Amyotrophic lateral sclerosis (ORPHA:803, frequent)
- ERGIC1 (endoplasmic reticulum-golgi intermediate compartment 1): Neurogenic arthrogryposis multiplex congenita (ORPHA:1143, occasional)
- EXOSC9 (exosome component 9): pontocerebellar hypoplasia, type 1D (OMIM:618065, 1/3)
- FBXO38 (F-box protein 38): neuronopathy, distal hereditary motor, type 2D (OMIM:615575)
- FIG4 (FIG4 phosphoinositide 5-phosphatase): Amyotrophic lateral sclerosis (ORPHA:803, frequent)
- FUS (FUS DNA/RNA binding protein): Frontotemporal dementia with motor neuron disease (ORPHA:275872, occasional); amyotrophic lateral sclerosis type 6 (OMIM:608030); Amyotrophic lateral sclerosis (ORPHA:803, frequent)
- GLA (galactosidase alpha): Fabry disease (OMIM:301500)
- GLE1 (GLE1 RNA export mediator): Amyotrophic lateral sclerosis (ORPHA:803, frequent)
- GLRA1 (glycine receptor alpha 1): Hereditary hyperekplexia (ORPHA:3197, very frequent)
- GLRB (glycine receptor beta): Hereditary hyperekplexia (ORPHA:3197, very frequent)
- GLT8D1 (glycosyltransferase 8 domain containing 1): Amyotrophic lateral sclerosis (ORPHA:803, frequent)
- GPHN (gephyrin): Hereditary hyperekplexia (ORPHA:3197, very frequent)
- GRN (granulin precursor): Behavioral variant of frontotemporal dementia (ORPHA:275864, occasional)
- HACE1 (HECT domain and ankyrin repeat containing E3 ubiquitin protein ligase 1): Spastic paraplegia-severe developmental delay-epilepsy syndrome (ORPHA:464282)
- HEXB (hexosaminidase subunit beta): Sandhoff disease, juvenile form (ORPHA:309162, occasional); Sandhoff disease, adult form (ORPHA:309169, occasional); Sandhoff disease (OMIM:268800)
- HINT1 (histidine triad nucleotide binding protein 1): Gamstorp-Wohlfart syndrome (OMIM:137200)
- HNRNPA1 (heterogeneous nuclear ribonucleoprotein A1): Inclusion body myopathy with Paget disease of bone and frontotemporal dementia (ORPHA:52430, occasional); Amyotrophic lateral sclerosis (ORPHA:803, frequent)
- HNRNPA2B1 (heterogeneous nuclear ribonucleoprotein A2/B1): Inclusion body myopathy with Paget disease of bone and frontotemporal dementia (ORPHA:52430, occasional)
- HSPB1 (heat shock protein family B (small) member 1): Charcot-Marie-Tooth disease axonal type 2F (OMIM:606595, 1/7)
- JAG1 (jagged canonical Notch ligand 1): Charcot-Marie-Tooth disease, axonal, Type 2HH (OMIM:619574, 1/8)
- KIF1C (kinesin family member 1C): Autosomal spastic paraplegia type 58 (ORPHA:397946, very frequent); spastic ataxia 2 (OMIM:611302)
- LRP12 (LDL receptor related protein 12): amyotrophic lateral sclerosis type 28 (OMIM:620452, 2/10); Amyotrophic lateral sclerosis (ORPHA:803, frequent)
- LRSAM1 (leucine rich repeat and sterile alpha motif containing 1): Charcot-Marie-Tooth disease axonal type 2P (OMIM:614436)
- LZTR1 (leucine zipper like post translational regulator 1): Full schwannomatosis (ORPHA:93921, very rare)
- MAPT (microtubule associated protein tau): Behavioral variant of frontotemporal dementia (ORPHA:275864, occasional)
- MATR3 (matrin 3): Amyotrophic lateral sclerosis (ORPHA:803, frequent)
- MED11 (mediator complex subunit 11): neurodegeneration with developmental delay, early respiratory failure, myoclonic seizures, and brain abnormalities (OMIM:620327, 1/7)
- MORC2 (MORC family CW-type zinc finger 2): Charcot-Marie-Tooth disease axonal type 2Z (OMIM:616688); Autosomal dominant Charcot-Marie-Tooth disease type 2Z (ORPHA:466768, occasional)
- MPV17 (mitochondrial inner membrane protein MPV17): mitochondrial DNA depletion syndrome 6 (hepatocerebral type) (OMIM:256810, 2/3)
- NEFH (neurofilament heavy chain): Amyotrophic lateral sclerosis (ORPHA:803, frequent); amyotrophic lateral sclerosis type 1 (OMIM:105400)
- NEFL (neurofilament light chain): Charcot-Marie-Tooth disease type 1F (ORPHA:101085, occasional)
- NEK1 (NIMA related kinase 1): Amyotrophic lateral sclerosis (ORPHA:803, frequent)
- NF2 (NF2, moesin-ezrin-radixin like (MERLIN) tumor suppressor): Full schwannomatosis (ORPHA:93921, very rare)
- NOP56 (NOP56 ribonucleoprotein): spinocerebellar ataxia type 36 (OMIM:614153, 8/14); Spinocerebellar ataxia type 36 (ORPHA:276198, frequent)
- OPTN (optineurin): amyotrophic lateral sclerosis type 12 (OMIM:613435, 1/8); Amyotrophic lateral sclerosis (ORPHA:803, frequent)
- PFN1 (profilin 1): Amyotrophic lateral sclerosis (ORPHA:803, frequent); amyotrophic lateral sclerosis type 18 (OMIM:614808)
- PNPLA2 (patatin like domain 2, triacylglycerol lipase): neutral lipid storage myopathy (OMIM:610717); Neutral lipid storage disease with myopathy (ORPHA:98908, frequent)
- PRPH (peripherin): Amyotrophic lateral sclerosis (ORPHA:803, frequent); amyotrophic lateral sclerosis type 1 (OMIM:105400)
- PSAP (prosaposin): combined PSAP deficiency (OMIM:611721)
- PSEN1 (presenilin 1): Behavioral variant of frontotemporal dementia (ORPHA:275864, occasional)
- RAB7A (RAB7A, member RAS oncogene family): Charcot-Marie-Tooth disease type 2B (OMIM:600882, 1/1)
- RYR1 (ryanodine receptor 1): Benign Samaritan congenital myopathy (ORPHA:324581, occasional)
- SCN4A (sodium voltage-gated channel alpha subunit 4): Hyperkalemic periodic paralysis (ORPHA:682, frequent)
- SCO2 (synthesis of cytochrome C oxidase 2): Autosomal recessive axonal Charcot-Marie-Tooth disease due to copper metabolism defect (ORPHA:521411, frequent)
- SCYL2 (SCY1 like pseudokinase 2): Neurogenic arthrogryposis multiplex congenita (ORPHA:1143, occasional)
- SLC6A5 (solute carrier family 6 member 5): Hereditary hyperekplexia (ORPHA:3197, very frequent)
- SMARCB1 (SWI/SNF related BAF chromatin remodeling complex subunit B1): Full schwannomatosis (ORPHA:93921, very rare)
- SOD1 (superoxide dismutase 1): spastic tetraplegia and axial hypotonia, progressive (OMIM:618598, 1/2); Amyotrophic lateral sclerosis (ORPHA:803, frequent); amyotrophic lateral sclerosis type 1 (OMIM:105400)
- SPG11 (SPG11 vesicle trafficking associated, spatacsin): amyotrophic lateral sclerosis type 5 (OMIM:602099, 15/23)
- SQSTM1 (sequestosome 1): Frontotemporal dementia with motor neuron disease (ORPHA:275872, occasional); Amyotrophic lateral sclerosis (ORPHA:803, frequent); Behavioral variant of frontotemporal dementia (ORPHA:275864, occasional); 1 more
- SYNE1 (spectrin repeat containing nuclear envelope protein 1): Autosomal recessive ataxia, Beauce type (ORPHA:88644, frequent)
- TAF15 (TATA-box binding protein associated factor 15): Amyotrophic lateral sclerosis (ORPHA:803, frequent)
- TARDBP (TAR DNA binding protein): Frontotemporal dementia with motor neuron disease (ORPHA:275872, occasional); Amyotrophic lateral sclerosis (ORPHA:803, frequent)
- TBCD (tubulin folding cofactor D): Early-onset progressive diffuse brain atrophy-microcephaly-muscle weakness-optic atrophy syndrome (ORPHA:496641, occasional)
- TBK1 (TANK binding kinase 1): Frontotemporal dementia with motor neuron disease (ORPHA:275872, occasional); Amyotrophic lateral sclerosis (ORPHA:803, frequent); frontotemporal dementia and/or amyotrophic lateral sclerosis 4 (OMIM:616439)
- TFG (trafficking from ER to golgi regulator): hereditary motor and sensory neuropathy, Okinawa type (OMIM:604484)
- TMEM106B (transmembrane protein 106B): Behavioral variant of frontotemporal dementia (ORPHA:275864, occasional)
- TOE1 (target of EGR1, exonuclease): Pontocerebellar hypoplasia type 7 (ORPHA:284339, frequent)
- TREM2 (triggering receptor expressed on myeloid cells 2): Amyotrophic lateral sclerosis (ORPHA:803, frequent); Behavioral variant of frontotemporal dementia (ORPHA:275864, occasional)
- UBQLN2 (ubiquilin 2): Amyotrophic lateral sclerosis (ORPHA:803, frequent)
- UCHL1 (ubiquitin C-terminal hydrolase L1): early-onset progressive neurodegeneration-blindness-ataxia-spasticity syndrome (OMIM:615491, 2/3)
- UNC13A (unc-13 homolog A): Amyotrophic lateral sclerosis (ORPHA:803, frequent)
- VAPB (VAMP associated protein B and C): Autosomal dominant adult-onset proximal spinal muscular atrophy (ORPHA:209335, frequent); amyotrophic lateral sclerosis type 8 (OMIM:608627, 15/16); Amyotrophic lateral sclerosis (ORPHA:803, frequent); 1 more
- VCP (valosin containing protein): Frontotemporal dementia with motor neuron disease (ORPHA:275872, occasional); Inclusion body myopathy with Paget disease of bone and frontotemporal dementia (ORPHA:52430, occasional); Adult-onset distal myopathy due to VCP mutation (ORPHA:329478, frequent); 3 more
- VPS13D (vacuolar protein sorting 13 homolog D): autosomal recessive cerebellar ataxia-saccadic intrusion syndrome (OMIM:607317); Autosomal recessive cerebellar ataxia-movement disorder syndrome (ORPHA:95434, frequent)
- VPS41 (VPS41 subunit of HOPS complex): Autosomal recessive cerebellar ataxia-movement disorder syndrome (ORPHA:95434, frequent)
- VRK1 (VRK serine/threonine kinase 1): pontocerebellar hypoplasia type 1A (OMIM:607596, 2/2)

Genes in whose patients this phenotype was looked for and not seen (8):
- ATP2A1 (ATPase sarcoplasmic/endoplasmic reticulum Ca2+ transporting 1): Brody myopathy (OMIM:601003, 0/5)
- BAG3 (BAG cochaperone 3): autosomal dominant distal hereditary motor neuronopathy 15 (OMIM:621094, 0/8)
- DST (dystonin): lethal congenital contracture syndrome 12 (OMIM:621511, 0/1)
- ERLIN1 (ER lipid raft associated 1): hereditary spastic paraplegia 62 (OMIM:615681, 0/7)
- HSPB8 (heat shock protein family B (small) member 8): myopathy, myofibrillar, 13, with rimmed vacuoles (OMIM:621078, 0/1)
- MARS1 (methionyl-tRNA synthetase 1): spastic paraplegia 70, autosomal recessive (OMIM:620323, 0/3)
- MUSK (muscle associated receptor tyrosine kinase): congenital myasthenic syndrome 9 (OMIM:616325, 0/1)
- TUBA4A (tubulin alpha 4a): spastic ataxia 11, autosomal dominant (OMIM:621226, 0/12)

Further genes annotated to more specific terms (40):
ADPRS AGTPBP1 AIFM1 ASAH1 ATP11A ATP1A2 ATXN10 CACNA1A DENND5A EGR2 EXOSC3 EXOSC8 FXR1 GTPBP2 HIVEP2 KCNK9 LGI3 MEGF10 MPZ NDC1 NDUFS4 PMP22 PRRT2 PRUNE1 PRX
RMND1 SCN1A SH3TC2 SLC25A21 SLC25A46 SLC52A2 SLC52A3 SMN1 SMN2 SPTLC1 SYT2 TSPYL1 TTC19 UBA1 VWA1
